organophosphate ester transport (GO:0015748)
Caenorhabditis elegans, WormEnrichr library Coexpression Predicted GO Biological Process 2018

Set type: genes predicted for the term from their co-expression with genes already linked to it

Genes (121):
sgt-1 paqr-1 ego-2 kars-1 farl-11 pph-5 coq-8 coq-1 rabx-5 hxk-2 ooc-3 ctns-1 T04A8.7 mex-6 bath-44 cblc-1 skn-1 ppgn-1 dagl-2 tpi-1 C01F1.6 F25B4.7 oma-2 uba-5 puf-6
hmt-1 srdf-3 alh-8 gck-3 men-1 cgt-3 sqv-5 ipla-1 tin-44 tars-1 scpl-1 rpl-7 pitr-1 bre-3 hrdl-1 elo-1 acl-7 ran-3 letm-1 F22G12.4 daz-1 lin-45 ulp-4 cyld-1 fbxl-3
rme-1 sqv-1 tufm-2 app-1 rab-5 pkc-1 drap-1 mex-5 phb-2 sptl-1 fars-2 mdh-2 ZK632.4 erfa-3 plst-1 sar-1 hxk-1 dhhc-7 marc-6 cec-10 slfl-5 ile-1 T09F3.2 fat-2 unc-11
unc-57 ikke-1 pyk-1 rml-1 fat-3 hsp-1 dab-1 zyg-11 ric-7 klf-1 ppm-2 upp-1 vacl-14 dhhc-6 golg-5 sma-4 sqv-7 pas-1 pyp-1 gmps-1 spn-4 eif-2A rle-1 gsy-1 snx-6
nmrk-1 uba-1 lip-1 rsks-1 acl-8 copd-1 let-754 tomm-40 T05H10.1 pas-6 twk-1 vps-35 ippk-1 plin-1 hsp-6 ubc-20 F44E7.4 wip-1 mars-1 meg-1 asp-6
